Phenotype: abnormal skeletal muscle fiber morphology
Species: Mus musculus
Database: Mouse Genome Informatics, Mammalian Phenotype annotations of single-gene genotypes
Description: any structural anomaly of the skeletal muscle fibers, the large multinucleated cells that make up the skeletal muscles
Identifier: MP:0003084
Synonyms: abnormal skeletal muscle fibre morphology
Parent terms: is a abnormal skeletal muscle morphology; is a abnormal muscle fiber morphology
Child terms with annotated genes: abnormal skeletal muscle fiber size (140); centrally nucleated skeletal muscle fibers (81); increased skeletal muscle fiber number (7); decreased skeletal muscle fiber number (21); abnormal skeletal muscle fiber triad morphology (5); skeletal muscle fiber degeneration (22); skeletal muscle fiber necrosis (18); abnormal skeletal muscle fiber mitochondrial morphology (15)

Genes whose perturbation gives this phenotype (97):
- 2310065F04Rik (RIKEN cDNA 2310065F04 gene): 2310065F04Rik<tm1.1Boet>/2310065F04Rik<tm1.1Boet> PMID:32960481
- 5430431A17Rik (RIKEN cDNA 5430431A17 gene): 5430431A17Rik<em1Doca>/5430431A17Rik<em1Doca> PMID:30177572
- Acadvl (acyl-Coenzyme A dehydrogenase, very long chain): Acadvl<tm1Vje>/Acadvl<tm1Vje> PMID:12893739
- Acta1 (actin alpha 1, skeletal muscle): Acta1<tm1Jll>/Acta1<tm1Jll> PMID:12138199
- Actmap (actin maturation protease): Actmap<em1Nki>/Actmap<em1Nki> PMID:36173861
- Adipoq (adiponectin, C1Q and collagen domain containing): Adipoq<tm1Chan>/Adipoq<tm1Chan> PMID:18463233
- Afg3l2 (AFG3-like AAA ATPase 2): Afg3l2<par>/Afg3l2<par> PMID:18337413; Afg3l2<Emv66>/Afg3l2<Emv66> PMID:18337413
- Als2 (alsin Rho guanine nucleotide exchange factor): Als2<tm1Jei>/Als2<tm1Jei> PMID:16321985
- Ar (androgen receptor): Ar<tm4(AR)Dmr>/Y PMID:16981011
- Asnsd1 (asparagine synthetase domain containing 1): Asnsd1<Gt(OST460318)Lex>/Asnsd1<Gt(OST460318)Lex> PMID:32638637
- Atp7a (ATPase, copper transporting, alpha polypeptide): Atp7a<tm1.2Mlke>/Y PMID:27293072
- Barx2 (BarH-like homeobox 2): Barx2<tm1Rsd>/Barx2<tm1Rsd> PMID:22076929
- Cacna1s (calcium channel, voltage-dependent, L type, alpha 1S subunit): Cacna1s<mdg>/Cacna1s<mdg> PMID:5041196
- Cacnb1 (calcium channel, voltage-dependent, beta 1 subunit): Cacnb1<tm1Rgg>/Cacnb1<tm1Rgg> PMID:8943043
- Capn3 (calpain 3): Capn3<Gt(OST141731)Lex>/Capn3<Gt(OST141731)Lex> PMID:15138196; Capn3<tm1.1Hiso>/Capn3<tm1.1Hiso> PMID:20592470
- Casq1 (calsequestrin 1): Casq1<Gt(OST82566)Lex>/Casq1<Gt(OST82566)Lex> PMID:17627988
- Cav1 (caveolin 1, caveolae protein): Cav1<tm1Mls>/Cav1<tm1Mls> PMID:17200204
- Cav2 (caveolin 2): Cav2<tm1Mls>/Cav2<tm1Mls> PMID:17200204
- Cav3 (caveolin 3): Cav3<tm1Mls>/Cav3<tm1Mls> PMID:11259414
- Cfl2 (cofilin 2, muscle): Cfl2<tm1.1Itl>/Cfl2<tm1.1Itl> PMID:22343409
- Chchd10 (coiled-coil-helix-coiled-coil-helix domain containing 10): Chchd10<em8Lutzy>/Chchd10<+> PMID:30877432
- Chd4 (chromodomain helicase DNA binding protein 4): Chd4<em1Flc>/Chd4<em1Flc> PMID:37254794
- Chkb (choline kinase beta): Chkb<rmd>/Chkb<rmd> PMID:16371353
- Chrne (cholinergic receptor, nicotinic, epsilon polypeptide): Chrne<tm2Vwi>/Chrne<tm2Vwi> PMID:22178625
- Chrng (cholinergic receptor, nicotinic, gamma polypeptide): Chrng<tm1Mtak>/Chrng<tm1Mtak> PMID:12101101
- Cisd2 (CDGSH iron sulfur domain 2): Cisd2<Gt(XS0445)Wtsi>/Cisd2<Gt(XS0445)Wtsi> PMID:22343142
- Col13a1 (collagen, type XIII, alpha 1): Col13a1<tm1Pih>/Col13a1<tm1Pih> PMID:11583983; Col13a1<tm3.1Pih>/Col13a1<tm3.1Pih> PMID:28369367; Col13a1<tm4.1Pih>/Col13a1<tm4.1Pih> PMID:28369367
- Col6a1 (collagen, type VI, alpha 1): Col6a1<tm1Sngi>/Col6a1<tm1Sngi> PMID:28043812
- Csrp3 (cysteine and glycine-rich protein 3): Csrp3<tm1.1Rkn>/Csrp3<tm1.1Rkn> PMID:20044516
- Dag1 (dystroglycan 1): Dag1<tm1.1Sabl>/Dag1<tm1.1Sabl> PMID:38616731
- Des (desmin): Des<tm1Cba>/Des<tm1Cba> PMID:18490514; Des<tm1.1Ccrs>/Des<tm1.1Ccrs> PMID:25394388; Des<tm1.1Ccrs>/Des<+> PMID:25394388
- Dmd (dystrophin, muscular dystrophy): Dmd<mdx>/Dmd<mdx> PMID:3209690; Dmd<mdx>/Dmd<mdx> PMID:6583703; Dmd<mdx>/? PMID:12917328; 8 more
- Dnajb4 (DnaJ heat shock protein family (Hsp40) member B4): Dnajb4<em1Sngi>/Dnajb4<em1Sngi> PMID:36512060; Dnajb4<em1Sngi>/Dnajb4<+> PMID:36512060; Dnajb4<em2Sngi>/Dnajb4<em2Sngi> PMID:36512060
- Dnm2 (dynamin 2): Dnm2<tm1.1Ics>/Dnm2<tm1.1Ics> PMID:20858595; Dnm2<tm1.1Ics>/Dnm2<+> PMID:20858595; Dnm2<tm2.1Ics>/Dnm2<+> PMID:32129442; 2 more
- Dst (dystonin): Dst<Tg4>/Dst<Tg4> PMID:10357897
- Dysf (dysferlin): Dysf<tm1Meho>/Dysf<tm1Meho> PMID:15254015; Dysf<prmd>/Dysf<prmd> PMID:15254015
- Emd (emerin): Emd<tm1Ykh>/Emd<tm1Ykh> PMID:16507906; Emd<tm1Ykh>/Y PMID:16507906
- Fbn1 (fibrillin 1): Fbn1<tm1.2Lysa>/Fbn1<tm1.2Lysa> PMID:20529844; Fbn1<tm1.2Lysa>/Fbn1<+> PMID:20529844
- Fkrp (fukutin related protein): Fkrp<tm1Itl>/Fkrp<tm1Itl> PMID:20675713; Fkrp<tm1.1Pg>/Fkrp<tm1.1Pg> PMID:26574668; Fkrp<tm1.1Pg>/Fkrp<tm1.2Pg> PMID:26574668
- Flnc (filamin C, gamma): Flnc<tm1Lmk>/Flnc<tm1Lmk> PMID:16914736
- Fst (follistatin): Fst<tm1Zuk>/Fst<+> PMID:20810712
- Gaa (glucosidase, alpha, acid): Gaa<tm1Vdp>/Gaa<tm1Vdp> PMID:9384603
- Ghitm (growth hormone inducible transmembrane protein): Ghitm<em1Ltk>/Ghitm<em1Ltk> PMID:35715207
- Gmppa (GDP-mannose pyrophosphorylase A): Gmppa<tm1d(EUCOMM)Wtsi>/Gmppa<tm1d(EUCOMM)Wtsi> PMID:33755596
- Gt(ROSA)26Sor (gene trap ROSA 26, Philippe Soriano): Gt(ROSA)26Sor<tm37(H1/tetO-RNAi:Tafazzin)Arte>/Gt(ROSA)26Sor<+> PMID:21068380
- H6pd (hexose-6-phosphate dehydrogenase (glucose 1-dehydrogenase)): H6pd<tm1Pmst>/H6pd<tm1Pmst> PMID:21106871
- Hprt1 (hypoxanthine phosphoribosyltransferase 1): Hprt1<tm1(MAPT)Dph>/Y PMID:27297240
- Hspb8 (heat shock protein family B (small) member 8): Hspb8<tm1Vti>/Hspb8<tm1Vti> PMID:28780615
- Hspg2 (perlecan (heparan sulfate proteoglycan 2)): Hspg2<tm1.1Soni>/Hspg2<tm1.1Soni> PMID:18647752
- Ighmbp2 (immunoglobulin mu DNA binding protein 2): Ighmbp2<nmd-2J>/Ighmbp2<nmd-2J> PMID:7749225
- Il6 (interleukin 6): Il6<tm1Kopf>/Il6<tm1Kopf> PMID:18177723
- Ilf3 (interleukin enhancer binding factor 3): Ilf3<tm1Pnk>/Ilf3<tm1Pnk> PMID:15746098
- Kbtbd13 (kelch repeat and BTB (POZ) domain containing 13): Kbtbd13<em1Coeo>/Kbtbd13<em1Coeo> PMID:31671076
- Lama2 (laminin, alpha 2): Lama2<dy>/Lama2<dy> PMID:3440862; Lama2<dy>/Lama2<dy> PMID:16589799; Lama2<tm1Stk>/Lama2<tm1Stk> PMID:9326364
- Large1 (LARGE xylosyl- and glucuronyltransferase 1): Large1<myd>/Large1<myd> PMID:939913; Large1<myd>/Large1<myd> PMID:7602333; Large1<enr-Tg(MbpReg)36Pop>/Large1<enr-Tg(MbpReg)36Pop> PMID:7506762
- Limch1 (LIM and calponin homology domains 1): Limch1<em1Coop>/Limch1<em1Coop> PMID:36977593
- Lmo7 (LIM domain only 7): Lmo7<tm1Tilg>/Lmo7<tm1Tilg> PMID:12761045
- Lmod3 (leiomodin 3 (fetal)): Lmod3<Tn(pb-Act-RFP)1.1Zhu>/Lmod3<Tn(pb-Act-RFP)1.1Zhu> PMID:26035871
- Map4 (microtubule-associated protein 4): Map4<em1Coop>/Map4<em1Coop> PMID:39473976
- Mbnl1 (muscleblind like splicing regulator 1): Mbnl1<tm1Sws>/Mbnl1<tm1Sws> PMID:14671308
- Mbnl2 (muscleblind like splicing factor 2): Mbnl2<Gt(RRK149)Byg>/Mbnl2<Gt(RRK149)Byg> PMID:18213585
- Meg3 (maternally expressed 3): Meg3<tm1Itl>/Meg3<+> PMID:20610486
- Mmp14 (matrix metallopeptidase 14 (membrane-inserted)): Mmp14<tm1Ski>/Mmp14<tm1Ski> PMID:16926191
- Mstn (myostatin): Mstn<tm1Sjl>/Mstn<tm1Sjl> PMID:19298661
- mt-Rnr2 (16S rRNA, mitochondrial): mt-Rnr2<m1Dwa> PMID:11106380
- Mtm1 (X-linked myotubular myopathy gene 1): Mtm1<tm1.1Jman>/Y PMID:12391329
- Mybpc2 (myosin binding protein C, fast-type): Mybpc2<tm1Ssad>/Mybpc2<tm1Ssad> PMID:33888578
- Myh4 (myosin, heavy polypeptide 4, skeletal muscle): Myh4<tm1Lnwd>/Myh4<tm1Lnwd> PMID:11171584; Myh4<arl>/Myh4<arl> PMID:22199023
- Ncoa3 (nuclear receptor coactivator 3): Ncoa3<tm1Jxu>/Ncoa3<tm1Jxu> PMID:18957541
- Neb (nebulin): Neb<tm1.1Hgra>/Neb<tm1.1Hgra> PMID:23715096
- Pfkm (phosphofructokinase, muscle): Pfkm<tm1Fbos>/Pfkm<tm1Fbos> PMID:19696889
- Plec (plectin): Plec<tm1Gwi>/Plec<tm1Gwi> PMID:9389647; Plec<tm2Gwi>/Plec<tm2Gwi> PMID:9389647; Plec<tm5Gwi>/Plec<tm5Gwi> PMID:18490514
- Plpp7 (phospholipid phosphatase 7 (inactive)): Plpp7<em1Eno>/Plpp7<em1Eno> PMID:33514739
- Pnpla7 (patatin-like phospholipase domain containing 7): Pnpla7<tm1.2Murm>/Pnpla7<tm1.2Murm> PMID:36719796
- Pomgnt1 (protein O-linked mannose beta 1,2-N-acetylglucosaminyltransferase): Pomgnt1<Gt(OST179231)Lex>/Pomgnt1<Gt(OST179231)Lex> PMID:16458488
- Ppargc1a (peroxisome proliferative activated receptor, gamma, coactivator 1 alpha): Ppargc1a<tm1Dpk>/Ppargc1a<tm1Dpk> PMID:15760270
- R3hdml (R3H domain containing-like): R3hdml<tm1Mita>/R3hdml<tm1Mita> PMID:31524320
- Ryr1 (ryanodine receptor 1, skeletal muscle): Ryr1<tm1Slh>/Ryr1<tm1Slh> PMID:16284304; Ryr1<tm1Tno>/Ryr1<tm1Tno> PMID:7515481; Ryr1<tm1.1Dhm>/Ryr1<+> PMID:19959667; 3 more
- Sacs (sacsin): Sacs<tm2Bebr>/Sacs<tm2Bebr> PMID:25260547
- Scn4a (sodium channel, voltage-gated, type IV, alpha): Scn4a<tm1.1Ljh>/Scn4a<tm1.1Ljh> PMID:18317596; Scn4a<tm1Ljh>/Scn4a<tm1Ljh> PMID:18317596; Scn4a<tm1Ljh>/Scn4a<+> PMID:18317596; 1 more
- Scyl3 (SCY1-like 3 (S. cerevisiae)): Scyl3<tm1.1Spel>/Scyl3<tm1.1Spel> PMID:29437892
- Sgca (sarcoglycan, alpha (dystrophin-associated glycoprotein)): Sgca<tm1Kcam>/Sgca<tm1Kcam> PMID:18252745
- Ski (ski proto-oncogene): Ski<tm1Cco>/Ski<tm1Cco> PMID:9284043
- Sod2 (superoxide dismutase 2, mitochondrial): Sod2<tm1Cje>/Sod2<tm1Cje> PMID:15721992
- Stac3 (SH3 and cysteine rich domain 3): Stac3<tm1a(KOMP)Wtsi>/Stac3<tm1a(KOMP)Wtsi> PMID:23626854; Stac3<tm1a(KOMP)Wtsi>/Stac3<tm1a(KOMP)Wtsi> PMID:23818578
- Stim1 (stromal interaction molecule 1): Stim1<tm1.1Pg>/Stim1<+> PMID:31666234; Stim1<tm3Ics>/Stim1<+> PMID:30576443
- Syisl (Synpo2 intron sense-overlapping lncRNA): Syisl<em1Bzuo>/Syisl<em1Bzuo> PMID:30279181
- Syne1 (spectrin repeat containing, nuclear envelope 1): Syne1<tm1.1Chen>/Syne1<tm1.1Chen> PMID:19864491
- Synm (synemin, intermediate filament protein): Synm<tm1.1Ics>/Synm<tm1.1Ics> PMID:25179606
- Sypl2 (synaptophysin like 2): Sypl2<tm1Hta>/Sypl2<tm1Hta> PMID:10613905
- Tmem184b (transmembrane protein 184b): Tmem184b<Gt(IST10294F4)Tigm>/Tmem184b<Gt(IST10294F4)Tigm> PMID:27122027
- Trim32 (tripartite motif-containing 32): Trim32<Gt(BGA355)Byg>/Trim32<Gt(BGA355)Byg> PMID:19155210; Trim32<tm1Spc>/Trim32<tm1Spc> PMID:21775502
- Trio (triple functional domain (PTPRF interacting)): Trio<tm1Mst>/Trio<tm1Mst> PMID:11050238
- Uchl3 (ubiquitin carboxyl-terminal esterase L3 (ubiquitin thiolesterase)): Uchl3<tm1Tilg>/Uchl3<tm1Tilg> PMID:12761045
- Vcp (valosin containing protein): Vcp<tm1Itl>/Vcp<+> PMID:20957154; Vcp<tm1Itl>/Vcp<tm1Itl> PMID:23029473
- Vps54 (VPS54 GARP complex subunit): Vps54<wr>/Vps54<wr> PMID:5709840
- Xk (X-linked Kx blood group antigen, Kell and VPS13A binding protein): Xk<tm1Ariv>/Xk<tm1Ariv> PMID:24405768

Further genes annotated to more specific terms (121):
- Adamts10 (ADAM metallopeptidase with thrombospondin type 1 motif 10)
- Adck2 (aarF domain containing kinase 2)
- Agtpbp1 (ATP/GTP binding protein 1)
- Ank1 (ankyrin 1, erythroid)
- Ano5 (anoctamin 5)
- Apobec2 (apolipoprotein B mRNA editing enzyme, catalytic polypeptide 2)
- App (amyloid beta precursor protein)
- Arhgap26 (Rho GTPase activating protein 26)
- Ark2n (arkadia (RNF111) N-terminal like PKA signaling regulator 2N)
- Asah1 (N-acylsphingosine amidohydrolase 1)
- Bag3 (BCL2-associated athanogene 3)
- bella
- Bub1b (BUB1B, mitotic checkpoint serine/threonine kinase)
- Camkmt (calmodulin-lysine N-methyltransferase)
- Cdk5rap1 (CDK5 regulatory subunit associated protein 1)
- Cebpb (CCAAT/enhancer binding protein beta)
- Cfap276 (cilia and flagella associated protein 276)
- Chat (choline O-acetyltransferase)
- Clcc1 (chloride channel CLIC-like 1)
- cod (cerebellar outflow degeneration)
- Col25a1 (collagen, type XXV, alpha 1)
- Col6a3 (collagen, type VI, alpha 3)
- Comp (cartilage oligomeric matrix protein)
- Coq8a (coenzyme Q8A)
- Cryab (crystallin, alpha B)
- Cth (cystathionine gamma lyase)
- Dguok (deoxyguanosine kinase)
- Dmpk (dystrophia myotonica-protein kinase)
- Dock1 (dedicator of cytokinesis 1)
- Dusp1 (dual specificity phosphatase 1)
- Eif3f (eukaryotic translation initiation factor 3, subunit F)
- Elmo2 (engulfment and cell motility 2)
- Ep300 (E1A binding protein p300)
- Epg5 (ectopic P-granules 5 autophagy tethering factor)
- Fbn2 (fibrillin 2)
- Fhl1 (four and a half LIM domains 1)
- Foxn1 (forkhead box N1)
- Fzd4 (frizzled class receptor 4)
- Gars1 (glycyl-tRNA synthetase 1)
- Gas7 (growth arrest specific 7)
- Hottip (Hoxa distal transcript antisense RNA)
- Hspd1 (heat shock protein 1 (chaperonin))
- Itga7 (integrin alpha 7)
- Itgb1 (integrin beta 1 (fibronectin receptor beta))
- Jph1 (junctophilin 1)
- Klhl31 (kelch-like 31)
- Klhl40 (kelch-like 40)
- Lamc1 (laminin, gamma 1)
- Ldb3 (LIM domain binding 3)
- Lep (leptin)
- Lmna (lamin A)
- Ltn1 (listerin E3 ubiquitin protein ligase 1)
- Magel2 (MAGE family member L2)
- Maml1 (mastermind like transcriptional coactivator 1)
- Matr3 (matrin 3)
- Mbnl3 (muscleblind like splicing factor 3)
- Meox2 (mesenchyme homeobox 2)
- Micu1 (mitochondrial calcium uptake 1)
- Mnx1 (motor neuron and pancreas homeobox 1)
- Morc2a (microrchidia 2A)
- Mrln (myoregulin)
- Mrps34 (mitochondrial ribosomal protein S34)
- Mterf2 (mitochondrial transcription termination factor 2)
- Myf5 (myogenic factor 5)
- Myh3 (myosin, heavy polypeptide 3, skeletal muscle, embryonic)
- Myof (myoferlin)
- Myoz1 (myozenin 1)
- Myoz2 (myozenin 2)
- Nedd4 (neural precursor cell expressed, developmentally down-regulated 4)
- Neu2 (neuraminidase 2)
- Nfatc3 (nuclear factor of activated T cells, cytoplasmic, calcineurin dependent 3)
- Npl (N-acetylneuraminate pyruvate lyase)
- Nr1d1 (nuclear receptor subfamily 1, group D, member 1)
- Nrg1 (neuregulin 1)
- Obscn (obscurin, cytoskeletal calmodulin and titin-interacting RhoGEF)
- Pabpn1 (poly(A) binding protein, nuclear 1)
- Parl (presenilin associated, rhomboid-like)
- Pax7 (paired box 7)
- Pik3r1 (phosphoinositide-3-kinase regulatory subunit 1)
- Pla2g4a (phospholipase A2, group IVA (cytosolic, calcium-dependent))
- Plaa (phospholipase A2, activating protein)
- Ppargc1b (peroxisome proliferative activated receptor, gamma, coactivator 1 beta)
- Ppp3ca (protein phosphatase 3, catalytic subunit, alpha isoform)
- Ppp3cb (protein phosphatase 3, catalytic subunit, beta isoform)
- Prkab2 (protein kinase, AMP-activated, beta 2 non-catalytic subunit)
- Pus1 (pseudouridine synthase 1)
- Pygm (muscle glycogen phosphorylase)
- Rer1 (retention in endoplasmic reticulum sorting receptor 1)
- Rps6kb1 (ribosomal protein S6 kinase B1)
- Runx3 (runt related transcription factor 3)
- Samd4 (sterile alpha motif domain containing 4)
- Scn8a (sodium channel, voltage-gated, type VIII, alpha)
- Scyl1 (SCY1-like 1 (S. cerevisiae))
- Selenon (selenoprotein N)
- Serac1 (serine active site containing 1)
- Sgcb (sarcoglycan, beta (dystrophin-associated glycoprotein))
- Sgcg (sarcoglycan, gamma (dystrophin-associated glycoprotein))
- Slc18a3 (solute carrier family 18 (vesicular monoamine), member 3)
- Slc6a6 (solute carrier family 6 (neurotransmitter transporter, taurine), member 6)
- Slc6a8 (solute carrier family 6 (neurotransmitter transporter, creatine), member 8)
- Slc8a3 (solute carrier family 8 (sodium/calcium exchanger), member 3)
- Smn1 (survival motor neuron 1)
- Srpk3 (serine/arginine-rich protein specific kinase 3)
- Tars3 (threonyl-tRNA synthetase 3)
- Tbc1d7 (TBC1 domain family, member 7)
- Tcap (titin-cap)
- Tln2 (talin 2)
- Tmem182 (transmembrane protein 182)
- Tnnt1 (troponin T1, skeletal, slow)
- Trdn (triadin)
- Trim55 (tripartite motif-containing 55)
- Trim63 (tripartite motif-containing 63)
- Trim72 (tripartite motif-containing 72)
- Ttn (titin)
- Ttpa (tocopherol (alpha) transfer protein)
- Usp19 (ubiquitin specific peptidase 19)
- Vapb (vesicle-associated membrane protein, associated protein B and C)
- Vdac3 (voltage-dependent anion channel 3)
- Vegfa (vascular endothelial growth factor A)
- Wasf1 (WASP family, member 1)
- Zfp106 (zinc finger protein 106)
